ANKZF1 (ankyrin repeat and zinc finger peptidyl tRNA hydrolase 1)
Homo sapiens, ChEA3 tissue library, other lower GI

Content: genes co-expressed with the factor in samples of this tissue

Co-expressed genes (300):
HSF4, TMC4, SH3GLB2, PILRB, CYTH2, CYB561, NEIL1, CDK10, RNASET2, ZMIZ2, ELAPOR1, MGLL, CSNK1D, HID1, MRI1, KCNC3, SERINC2, TMEM63A, LLGL2, CNKSR1, PLXNB1, STXBP2, RGL3, CTC1, TMEM101,
NOXA1, ABCA7, UCP2, RHPN1, MT-CO3, PTPN18, GOLGA2, HOXB6, MUC1, PLPP2, TNFRSF25, NPDC1, EPS8L1, HOOK2, WDR59, SPG7, ESRP2, BICDL2, RASSF7, NPIPB5, CFAP157, HDAC10, FBXW4, CIRBP, CAPS,
BSPRY, ARSD, HDAC1, NOL3, TUBB4B, CRIP2, MFSD2A, TRPM4, SMARCA4, ATG4B, ASPSCR1, SSH3, HDHD3, P2RY11, GGA1, PPP6R2, KRT19, RAPGEF3, ABCD4, RHEX, CLDN3, MKNK2, ARHGAP8, CCDC57, SAFB2,
ZNF692, PAX8, GPT2, SIRT7, PABPN1, SCNN1A, SH2D3A, ARRDC1, IRF3, MAGIX, CTB-134H23.3, PLXNA3, SCAMP4, GRB7, MTATP6P1, ECHDC2, MT-CYB, TSPAN1, MSX1, SLC25A29, PAX2, AP3D1, LRG1, ANKRD13D, TUBGCP6,
GNAS, SUGP2, VAMP2, TSC2, PLA2G4B, TTLL3, MZF1, EML2, ZNF513, DENND6B, SLC16A3, GPAA1P2, ZMYND8, APOL2, INO80E, DDR1, PABPC1L, MPHOSPH8, RTKN, ASRGL1, EVL, TBC1D10B, SMARCC2, SRRT, GRIPAP1,
SLC30A2, WDR90, ING5, RANGAP1, CLK2, PLA2G6, AFMID, WWC1, CLDN4, CIMIP5, CLBA1, HAP1, ZNF276, DNM2, HMG20B, MFSD12, ARFGAP1, ARFIP2, KDM4B, SYNE4, BRD2, EIF3C, GPAA1P1, CIMAP1B, RBM10,
FAM193B, BDH1, NMT1, AP1M2, BCAP31, ARFGAP2, GATD1, NAP1L4, CCNL2, EMC10, PALM3, ECI1, NARF, RIPK3, USP4, APOL1, STAG3L5P, CDCP1, MROH1, TSLIG3C, RALY, ACADVL, B4GALNT3, FAM131A, AP2A2,
GIGYF1, LTBR, CNDP2, PACS2, CITED4, ANKRD11, RP11-331G2.6, CCNO, NCALD, VMAC, KRT7, ANXA11, CCDC17, PRAME, STK25, EYA2, PGAP6, DYNC2I2, KLHDC4, DPP9, POMGNT1, SFSWAP, FOXA2, TAFAZZIN, HDAC7,
HINFP, RGL2, KRTCAP3, YJU2B, LAMA5, JMJD7-PLA2G4B, PPP1R13B, CCDC38, RER1, SLC38A10, DMKN, PRRG2, CARS2, RABL6, RP11-231C14.4, SYNGR2, WFDC2, APBB3, DYNC2I1, KIF6, DNAAF1, CPTP, CRACR2B, ID1, CMTM7,
SUPT5H, DNAI1, SHOX, TMEM190, DRC7, RUNDC1, CASZ1, UBXN11, NEK8, HDAC6, TMEM134, CFAP251, TPPP3, TRIM27, LIMS4, METTL25B, LIN52, DNMT1, CLK3, CRIP1, NHERF2, HOXB7, CDK11B, FOXJ1, DUS1L,
DNAJB13, NFATC2IP, CUEDC1, FHAD1, INPP5K, SPPL2B, SMIM22, PLCB4, ICA1, PTPN6, HOXB8, ENTREP1, IQCN, KLK11, DBNL, ANKMY1, LRRC46, SGSM2, NPIPB3, KIF12, UNC93B1, PTMA, RASAL1, AC009967.3, PSD4,
SPATA20, GNPTG, PI4KB, PRR29, ARVCF, LIMK2, UBTF, HAGH, NWD1, MAPK8IP3, PITPNM3, WDR13, AC004019.10, COQ4, SLC34A2, RP5-1187M17.10, LZTR1, GJB1, PRRG3, CDK2AP2, SPOUT1, CLPTM1L, SYMPK, PLIN5, ZNF76
